# positive regulation of proteasomal protein catabolic process

Organism: Gallus gallus
Source: Gene Ontology annotations
Aspect: biological process
Evidence codes: IBA biological aspect of ancestor; IEA electronic annotation

Any process that activates or increases the frequency, rate or extent of proteasomal protein catabolic process.

Genes annotated directly (1):
- ECSCR (endothelial cell surface expressed chemotaxis and apoptosis regulator): involved in, IBA

Genes annotated directly: involved in, IEA (9):
DAB2IP, BAG2, DDRGK1, OSBPL7, LOC419074, KCNE2, PPEF1, PARK2, FBXW7

Further genes annotated to more specific terms (50):
- ATXN3 (ataxin 3)
- AXIN1 (axin 1)
- AXIN2 (axin 2)
- CAV1 (caveolin 1)
- CBFA2T3 (CBFA2/RUNX1 translocation partner 3)
- CCDC6 (coiled-coil domain containing 6)
- CDC20B (cell division cycle 20B)
- CLU (clusterin)
- CSNK1D (casein kinase 1 delta)
- CSNK1E (casein kinase 1 epsilon)
- DAB2 (DAB adaptor protein 2)
- DDA1 (DET1 and DDB1 associated 1)
- DET1 (de-etiolated homolog 1 (Arabidopsis))
- DVL1 (dishevelled segment polarity protein 1)
- FBXW8 (F-box and WD repeat domain containing 8)
- FZR1 (fizzy/cell division cycle 20 related 1)
- GLTSCR2 (glioma tumor suppressor candidate region gene 2)
- HERPUD1 (homocysteine inducible ER protein with ubiquitin like domain 1)
- LRRK2 (leucine rich repeat kinase 2)
- MDM2 (MDM2 proto-oncogene)
- MTOR (mechanistic target of rapamycin)
- NUB1 (negative regulator of ubiquitin like proteins 1)
- PABIR1 (PABIR family member 3)
- PABIR2 (family with sequence similarity 122A)
- PAQR3 (progestin and adipoQ receptor family member 3)
- PLK1 (polo like kinase 1)
- PLK3 (polo like kinase 3)
- PRICKLE1 (prickle planar cell polarity protein 1)
- PSEN1 (presenilin 1)
- PSMD10 (proteasome 26S subunit, non-ATPase 10)
- RACK1 (receptor for activated C kinase 1)
- RAD23A (RAD23 homolog A, nucleotide excision repair protein)
- RBX1 (ring-box 1)
- RCHY1 (ring finger and CHY zinc finger domain containing 1)
- RFWD2 (ring finger and WD repeat domain 2)
- RNFT1 (ring finger protein, transmembrane 1)
- RNFT2 (ring finger protein, transmembrane 2)
- SH3RF2 (SH3 domain containing ring finger 2)
- SIK2 (salt inducible kinase 2)
- SIRT1 (sirtuin 1)
- SIRT2 (sirtuin 2)
- SOCS4 (suppressor of cytokine signaling 4)
- SOCS5 (suppressor of cytokine signaling 5)
- STUB1 (STIP1 homology and U-box containing protein 1)
- TMEM259 (transmembrane protein 259)
- TRIB1 (tribbles pseudokinase 1)
- UBQLN1 (ubiquilin 1)
- USP13 (ubiquitin specific peptidase 13)
- USP5 (ubiquitin specific peptidase 5)
- ZER1 (zyg-11 related cell cycle regulator)

Identifier: GO:1901800
Synonyms: activation of proteasome-mediated protein catabolic process; activation of proteasome-mediated protein catabolism; positive regulation of proteasome-mediated protein catabolic process; positive regulation of proteasome-mediated protein catabolism; up regulation of proteasomal protein catabolic process; up regulation of proteasome-mediated protein catabolic process
Parent terms: is a positive regulation of protein catabolic process; is a regulation of proteasomal protein catabolic process
Regulates: positively regulates proteasomal protein catabolic process
Child terms with annotated genes: positive regulation of proteasomal ubiquitin-dependent protein catabolic process (43); positive regulation of ERAD pathway (10)
